sulfation
Mus musculus, Gene Ontology annotations

The addition of a sulfate group to a molecule.

Identifier: GO:0051923
Synonyms: sulfonation; sulfur addition; sulphation; sulphur addition
Parent terms: is a sulfur compound metabolic process
Child terms with annotated genes: protein sulfation (8)
Aspect: biological process
Evidence codes: IBA biological aspect of ancestor; IDA direct assay; IEA electronic annotation; IMP mutant phenotype; ISO sequence orthology

Genes annotated directly (13):
- Chsy1 (chondroitin sulfate synthase 1): acts upstream of or within, IMP (has input proteoglycan) PMID:22280990
- Ext1 (exostosin glycosyltransferase 1): acts upstream of or within, IMP PMID:32201365 | acts upstream of or within negative effect, IDA PMID:18337501
- Ext2 (exostosin glycosyltransferase 2): acts upstream of or within positive effect, IDA PMID:18337501
- Gal3st2 (galactose-3-O-sulfotransferase 2): acts upstream of or within, IDA PMID:15926885
- Hs3st3a1 (heparan sulfate (glucosamine) 3-O-sulfotransferase 3A1): acts upstream of or within, IMP (occurs in kidney cell) PMID:38944161
- Hs3st3b1 (heparan sulfate (glucosamine) 3-O-sulfotransferase 3B1): acts upstream of or within, IMP (occurs in kidney cell) PMID:38944161
- Sult1a1 (sulfotransferase family 1A, phenol-preferring, member 1): acts upstream of or within, IDA PMID:19548878; ISO PMID:19548878 | involved in, IBA; ISO
- Sult1b1 (sulfotransferase family 1B, member 1): acts upstream of or within, IDA PMID:19548878; ISO PMID:19548878 | involved in, IDA PMID:9644246; IBA; ISO; IEA
- Sult1c2 (sulfotransferase family, cytosolic, 1C, member 2): acts upstream of or within, IDA PMID:19548878; ISO PMID:19548878 | involved in, IDA PMID:12164856; IBA; IEA; ISO
- Sult1d1 (sulfotransferase family 1D, member 1): acts upstream of or within, IDA PMID:19548878 | involved in, IBA
- Sult1e1 (sulfotransferase family 1E, member 1): acts upstream of or within, ISO PMID:19548878 | involved in, IBA; ISO
- Sult2a1 (sulfotransferase family 2A, dehydroepiandrosterone (DHEA)-preferring, member 1): acts upstream of or within, IDA PMID:19548878; ISO PMID:19548878 | involved in, IBA; ISO
- Sult3a1 (sulfotransferase family 3A, member 1): acts upstream of or within, IDA PMID:19548878 | involved in, IBA

Genes annotated directly: involved in, IBA (5):
Sult1c1, Sult2b1, Sult3a2, Sult4a1, Sult6b1

Genes annotated directly: involved in, IBA; ISO (7):
- Sult2a3 (sulfotransferase family 2A, dehydroepiandrosterone (DHEA)-preferring, member 3)
- Sult2a2 (sulfotransferase family 2A, dehydroepiandrosterone (DHEA)-preferring, member 2)
- Sult2a8 (sulfotransferase family 2A, dehydroepiandrosterone (DHEA)-preferring, member 8)
- Sult2a4 (sulfotransferase family 2A, dehydroepiandrosterone (DHEA)-preferring, member 4)
- Sult2a7 (sulfotransferase family 2A, dehydroepiandrosterone (DHEA)-preferring, member 7)
- Sult2a6 (sulfotransferase family 2A, dehydroepiandrosterone (DHEA)-preferring, member 6)
- Sult2a5 (sulfotransferase family 2A, dehydroepiandrosterone (DHEA)-preferring, member 5)

Further genes annotated to more specific terms (7):
Chst4, Hs3st5, Ndst1, Slc35b2, Slc35b3, Tpst1, Tpst2
